microRNA set: nucleoplasm
Species: Homo sapiens
Database: miEAA, miRPathDB GO Cellular component mature

microRNAs (277):
hsa-let-7a-2-3p, hsa-let-7a-3p, hsa-let-7b-3p, hsa-let-7b-5p, hsa-let-7c-3p, hsa-let-7c-5p, hsa-let-7e-3p, hsa-let-7e-5p, hsa-let-7f-1-3p, hsa-let-7f-2-3p, hsa-let-7g-3p, hsa-miR-1-3p, hsa-miR-100-5p, hsa-miR-101-3p, hsa-miR-103a-3p, hsa-miR-106a-5p, hsa-miR-106b-5p, hsa-miR-107, hsa-miR-10a-5p, hsa-miR-10b-5p, hsa-miR-1180-3p, hsa-miR-1181, hsa-miR-1183, hsa-miR-1185-1-3p, hsa-miR-1185-2-3p,
hsa-miR-1226-3p, hsa-miR-1229-3p, hsa-miR-125a-5p, hsa-miR-125b-5p, hsa-miR-1276, hsa-miR-1277-5p, hsa-miR-128-3p, hsa-miR-1296-5p, hsa-miR-1301-3p, hsa-miR-130a-3p, hsa-miR-130b-3p, hsa-miR-1322, hsa-miR-133a-5p, hsa-miR-135a-5p, hsa-miR-138-5p, hsa-miR-139-5p, hsa-miR-141-3p, hsa-miR-142-3p, hsa-miR-142-5p, hsa-miR-144-3p, hsa-miR-145-5p, hsa-miR-146a-5p, hsa-miR-149-5p, hsa-miR-151a-5p, hsa-miR-153-5p,
hsa-miR-155-5p, hsa-miR-15a-5p, hsa-miR-15b-5p, hsa-miR-16-1-3p, hsa-miR-16-5p, hsa-miR-17-3p, hsa-miR-17-5p, hsa-miR-181b-5p, hsa-miR-182-5p, hsa-miR-183-5p, hsa-miR-185-5p, hsa-miR-186-5p, hsa-miR-187-5p, hsa-miR-18a-3p, hsa-miR-18a-5p, hsa-miR-18b-5p, hsa-miR-192-5p, hsa-miR-193a-3p, hsa-miR-193b-3p, hsa-miR-195-5p, hsa-miR-196a-5p, hsa-miR-196b-5p, hsa-miR-19a-3p, hsa-miR-19b-3p, hsa-miR-200a-3p,
hsa-miR-200b-3p, hsa-miR-200c-3p, hsa-miR-203a-3p, hsa-miR-205-5p, hsa-miR-2052, hsa-miR-2054, hsa-miR-206, hsa-miR-20a-5p, hsa-miR-20b-5p, hsa-miR-21-5p, hsa-miR-2110, hsa-miR-214-3p, hsa-miR-215-5p, hsa-miR-216a-5p, hsa-miR-218-5p, hsa-miR-219a-2-3p, hsa-miR-22-3p, hsa-miR-221-3p, hsa-miR-222-3p, hsa-miR-223-3p, hsa-miR-23a-3p, hsa-miR-23b-3p, hsa-miR-24-3p, hsa-miR-25-3p, hsa-miR-2681-5p,
hsa-miR-26a-5p, hsa-miR-27a-3p, hsa-miR-27b-3p, hsa-miR-296-3p, hsa-miR-29a-3p, hsa-miR-29b-3p, hsa-miR-29c-3p, hsa-miR-300, hsa-miR-301a-3p, hsa-miR-301b-3p, hsa-miR-302a-3p, hsa-miR-30a-5p, hsa-miR-30b-5p, hsa-miR-30c-5p, hsa-miR-30d-5p, hsa-miR-30e-5p, hsa-miR-31-5p, hsa-miR-3118, hsa-miR-3121-3p, hsa-miR-3163, hsa-miR-3179, hsa-miR-3189-5p, hsa-miR-3202, hsa-miR-324-3p, hsa-miR-324-5p,
hsa-miR-328-3p, hsa-miR-331-3p, hsa-miR-33a-5p, hsa-miR-33b-3p, hsa-miR-340-5p, hsa-miR-342-3p, hsa-miR-342-5p, hsa-miR-34a-5p, hsa-miR-34c-3p, hsa-miR-34c-5p, hsa-miR-361-5p, hsa-miR-3611, hsa-miR-3613-3p, hsa-miR-3666, hsa-miR-3668, hsa-miR-3692-3p, hsa-miR-371b-3p, hsa-miR-376a-5p, hsa-miR-378a-3p, hsa-miR-381-3p, hsa-miR-382-3p, hsa-miR-3973, hsa-miR-409-3p, hsa-miR-410-3p, hsa-miR-423-3p,
hsa-miR-423-5p, hsa-miR-424-5p, hsa-miR-425-5p, hsa-miR-4261, hsa-miR-4271, hsa-miR-4278, hsa-miR-4282, hsa-miR-4285, hsa-miR-429, hsa-miR-4295, hsa-miR-4310, hsa-miR-4423-3p, hsa-miR-4440, hsa-miR-449a, hsa-miR-450a-5p, hsa-miR-4524a-5p, hsa-miR-4524b-5p, hsa-miR-4525, hsa-miR-4666a-3p, hsa-miR-4668-3p, hsa-miR-4679, hsa-miR-4694-3p, hsa-miR-4709-3p, hsa-miR-4716-3p, hsa-miR-4723-5p,
hsa-miR-4725-3p, hsa-miR-4747-5p, hsa-miR-4750-3p, hsa-miR-4758-3p, hsa-miR-4762-5p, hsa-miR-4773, hsa-miR-4795-5p, hsa-miR-4804-3p, hsa-miR-484, hsa-miR-485-3p, hsa-miR-486-3p, hsa-miR-494-3p, hsa-miR-497-5p, hsa-miR-5010-5p, hsa-miR-503-5p, hsa-miR-505-5p, hsa-miR-513a-5p, hsa-miR-518b, hsa-miR-518c-3p, hsa-miR-5196-5p, hsa-miR-519a-3p, hsa-miR-519b-3p, hsa-miR-519c-3p, hsa-miR-519d-3p, hsa-miR-520d-5p,
hsa-miR-524-5p, hsa-miR-539-3p, hsa-miR-539-5p, hsa-miR-548aa, hsa-miR-548ac, hsa-miR-548ap-3p, hsa-miR-548as-3p, hsa-miR-548at-3p, hsa-miR-548at-5p, hsa-miR-548av-3p, hsa-miR-548ay-3p, hsa-miR-548az-5p, hsa-miR-548bb-3p, hsa-miR-548c-3p, hsa-miR-548d-3p, hsa-miR-548e-5p, hsa-miR-548g-3p, hsa-miR-548h-3p, hsa-miR-548l, hsa-miR-548n, hsa-miR-548t-3p, hsa-miR-548t-5p, hsa-miR-548v, hsa-miR-548z, hsa-miR-5584-5p,
hsa-miR-5681a, hsa-miR-5681b, hsa-miR-5692a, hsa-miR-5698, hsa-miR-5701, hsa-miR-605-3p, hsa-miR-605-5p, hsa-miR-6073, hsa-miR-6126, hsa-miR-615-3p, hsa-miR-625-5p, hsa-miR-629-5p, hsa-miR-646, hsa-miR-651-3p, hsa-miR-652-3p, hsa-miR-664a-3p, hsa-miR-6739-5p, hsa-miR-675-5p, hsa-miR-6780b-5p, hsa-miR-6789-5p, hsa-miR-6792-5p, hsa-miR-6794-5p, hsa-miR-6795-5p, hsa-miR-6824-5p, hsa-miR-6825-5p,
hsa-miR-6835-3p, hsa-miR-6838-5p, hsa-miR-6870-5p, hsa-miR-6878-5p, hsa-miR-6887-5p, hsa-miR-7111-5p, hsa-miR-7157-5p, hsa-miR-744-5p, hsa-miR-760, hsa-miR-874-3p, hsa-miR-877-3p, hsa-miR-877-5p, hsa-miR-892b, hsa-miR-9-5p, hsa-miR-92a-1-5p, hsa-miR-92a-2-5p, hsa-miR-92a-3p, hsa-miR-92b-3p, hsa-miR-93-3p, hsa-miR-93-5p, hsa-miR-935, hsa-miR-941, hsa-miR-96-5p, hsa-miR-98-3p, hsa-miR-98-5p,
hsa-miR-99a-5p, hsa-miR-99b-5p
